DNA-binding transcription factor activity, RNA polymerase II-specific
Candida dubliniensis CD36, Gene Ontology annotations

A DNA-binding transcription factor activity that modulates the transcription of specific gene sets transcribed by RNA polymerase II.

Identifier: GO:0000981
Synonyms: RNA polymerase II transcription factor activity, sequence-specific DNA binding; RNA polymerase II transcription factor activity, sequence-specific transcription regulatory region DNA binding; sequence-specific DNA binding RNA polymerase II transcription factor activity
Parent terms: is a DNA-binding transcription factor activity
Child terms with annotated genes: DNA-binding transcription activator activity, RNA polymerase II-specific (6)
Aspect: molecular function
Evidence codes: IEA electronic annotation; IGI genetic interaction

Genes annotated directly (1):
- MRR1 (Mrr1p): enables, IGI with CGD:CAL0004753 PMID:18809934; IEA

Genes annotated directly: enables, IEA (80):
FGR17 CTA7 UME6 FCR1 ECM22 TAC1 ZCF4 CD36_16700 AHR1 HAL9 UME7 LYS142 ZCF20 ZCF21 CTF1 ZCF30 ASG1 ZCF8 ZCF18 ZCF38 CAT8 PUT3 CWT1 LYS14 ZCF15
ZCF29 RGT1 UGA33 ZCF25 ZCF39 ZCF13 ZNC1 WOR2 CZF1 CD36_81180 ZCF32 ZCF14 ZCF27 CD36_23560 ROB1 ZCF5 ZCF26 LYS144 CD36_81500 STB5 ZCF9 MRR2 ZCF35 GRF10 ZFU2
SUT1 ZCF11 ZCF23 DAL81 ZCF16 ZCF31 WAR1 ZCF24 FGR27 CD36_12360 ARG81 LYS143 ZCF10 ZCF2 CTA4 ZCF1 ZCF22 YOX1 SEF2 TEA1 SEF1 UGA3 SUC1 ZCF3 UPC2
ZCF17 ZCF19 LEU3 ARG83 UGA32

Further genes annotated to more specific terms (5):
CAP1, HAP3, RFX1, SKN7, SWI6
